Hadronyche versuta: curated Gene Ontology annotations
Source: UniProt-GOA
Evidence codes: EXP inferred from experiment; IDA direct assay; ISS sequence or structural similarity

extracellular region (cellular component, GO:0005576)
- P81596 (Omega-hexatoxin-Hv1c): located in, EXP PMID:10491095
- P81595 (Omega-hexatoxin-Hv1b): located in, EXP PMID:10491095
- P81597 (Omega-hexatoxin-Hv1d): located in, EXP PMID:10491095
- P82852 (Omega-hexatoxin-Hv2a): located in, EXP PMID:11522785
- P81598 (Omega-hexatoxin-Hv1e): located in, EXP PMID:10491095
- S0F1P1 (Lambda-hexatoxin-Hv1d): located in, ISS
- S0F1M9 (Lambda-hexatoxin-Hv1e): located in, ISS
- P81885 (Delta-hexatoxin-Hv1b): located in, EXP PMID:10745084
- P56207 (Omega-hexatoxin-Hv1a): located in, EXP PMID:9228949
- P82228 (Lambda-hexatoxin-Hv1c): located in, EXP PMID:10881200
- P81599 (Omega-hexatoxin-Hv1f): located in, EXP PMID:10491095
- P13494 (Delta-hexatoxin-Hv1a): located in, EXP PMID:3355530

calcium channel inhibitor activity (molecular function, GO:0019855)
- P82852: enables, IDA PMID:11522785
- P56207: enables, IDA PMID:17610847; enables, IDA PMID:15308644
